# mitochondrial electron transport, ubiquinol to cytochrome c

Organism: Caenorhabditis elegans
Source: Gene Ontology annotations
Aspect: biological process
Evidence codes: IBA biological aspect of ancestor; IEA electronic annotation; IMP mutant phenotype

The transfer of electrons from ubiquinol to cytochrome c that occurs during oxidative phosphorylation, mediated by the multisubunit enzyme known as complex III.

Genes annotated directly (2):
- isp-1 (Cytochrome b-c1 complex subunit Rieske, mitochondrial): involved in, IMP PMID:16920626; IBA
- ucr-11 (Cytochrome b-c1 complex subunit 10): involved in, IEA

Genes annotated directly: involved in, IBA (4):
cyc-1, cyc-2.1, cyc-2.2, CYTB

Genes annotated directly: involved in, IEA; IBA (5):
- R07E4.3 (Cytochrome b-c1 complex subunit 8)
- T27E9.2 (Cytochrome b-c1 complex subunit 6)
- F45H10.2 (Cytochrome b-c1 complex subunit 8)
- T02H6.11 (Cytochrome b-c1 complex subunit 7)
- C14B9.10 (Complex III subunit 9)

Identifier: GO:0006122
Parent terms: is a aerobic electron transport chain; part of mitochondrial ATP synthesis coupled electron transport
